cellular response to cobalt ion
Rattus norvegicus, Gene Ontology annotations

Any process that results in a change in state or activity of a cell (in terms of movement, secretion, enzyme production, gene expression, etc.) as a result of a cobalt ion stimulus.

Identifier: GO:0071279
Parent terms: is a response to cobalt ion; is a cellular response to metal ion
Aspect: biological process
Evidence codes: IEA electronic annotation; IEP expression pattern; ISO sequence orthology

Genes annotated directly (6):
- Atp7a (ATPase copper transporting alpha): involved in, IEP PMID:23814049
- Tigar (TP53 induced glycolysis regulatory phosphatase): involved in, IEA; ISO
- Bnip3 (BCL2 interacting protein 3): involved in, IEA; ISO
- Fas (Fas cell surface death receptor): involved in, IEP PMID:15519734
- Hif1a (hypoxia inducible factor 1 subunit alpha): involved in, IEP PMID:10559391
- Serpinf1 (serpin family F member 1): involved in, IEP PMID:21922517
